Organism: Mus musculus
Source: miEAA, miRTarBase mature

microRNAs (13):
- mmu-let-7a-5p
- mmu-let-7b-5p
- mmu-let-7c-5p
- mmu-let-7d-5p
- mmu-let-7e-5p
- mmu-let-7f-5p
- mmu-let-7g-5p
- mmu-let-7i-5p
- mmu-miR-1897-3p
- mmu-miR-1961
- mmu-miR-202-3p
- mmu-miR-505-3p
- mmu-miR-98-5p

microRNA set: Lins1
